Dent's disease
Homo sapiens, Enrichr library DisGeNET

Set type: genes associated with a disease
Resource: https://www.disgenet.org

Genes (18):
- PHETA1 (PH domain containing endocytic trafficking adaptor 1)
- CLCN5 (Cl-/H+ antiporter 5)
- SCN7A (sodium voltage-gated channel alpha subunit 7)
- CTSD (cathepsin D)
- NBAS (NBAS subunit of NRZ tethering complex)
- ALB (albumin)
- EXT2 (exostosin glycosyltransferase 2)
- NAGLU (N-acetyl-alpha-glucosaminidase)
- CLC (Charcot-Leyden crystal galectin)
- RBP4 (retinol binding protein 4)
- SYP (synaptophysin)
- MAOB (monoamine oxidase B)
- INPP5E (inositol polyphosphate-5-phosphatase E)
- CLDN16 (claudin 16)
- CUBN (cubilin)
- OCRL (OCRL inositol polyphosphate-5-phosphatase)
- TFE3 (transcription factor binding to IGHM enhancer 3)
- CLCN4 (Cl-/H+ antiporter 4)
